Organism: Homo sapiens
Source: GenCC gene-disease validity submissions

Genes (1):
- MYOZ2 (myozenin 2): limited (autosomal dominant, Ambry Genetics); limited (autosomal dominant, Labcorp Genetics (formerly Invitae)) PMID:17347475 PMID:18591919; limited (autosomal dominant, PanelApp Australia) PMID:17347475 PMID:18591919

Disease: hypertrophic cardiomyopathy 16
Identifier: MONDO:0013455
